Set: KCNIP2
Species: Homo sapiens
Database: Harmonizome dataset Pathway Commons Protein-Protein Interactions
Description: Kv channel interacting protein 2. This gene encodes a member of the family of voltage-gated potassium (Kv) channel-interacting proteins (KCNIPs), which belongs to the recoverin branch of the EF-hand superfamily. Members of the KCNIP family are small calcium binding proteins. They all have EF-hand-like domains, and differ from each other in the N-terminus. They are integral subunit components of native Kv4 channel complexes. They may regulate A-type currents, and hence neuronal excitability, in response to changes in intracellular calcium. Multiple alternatively spliced transcript variants encoding distinct isoforms have been identified from this gene. [provided by RefSeq, Jul 2008] (NCBI Entrez Gene Database, 30819)
Link: http://www.ncbi.nlm.nih.gov/gene/30819
Set type: interacting protein
Association: protein-protein associations from low-throughput or high-throughput protein-protein interaction data
Measurement: association by data aggregation

Genes (5):
KCND2, KCND3, KCNE4, KCNIP1, KCNIP4
